Organism: Homo sapiens
Source: miEAA, miRPathDB GO Biological process mature

microRNAs (40):
hsa-miR-582-5p, hsa-let-7i-3p, hsa-let-7c-5p, hsa-miR-138-5p, hsa-miR-22-3p, hsa-miR-135a-5p, hsa-miR-451a, hsa-miR-574-3p, hsa-miR-221-3p, hsa-miR-877-5p, hsa-miR-519c-3p, hsa-miR-222-3p, hsa-miR-494-3p, hsa-miR-519a-3p, hsa-miR-34a-5p, hsa-miR-503-5p, hsa-miR-200c-3p, hsa-miR-708-5p, hsa-miR-196a-5p, hsa-miR-29a-3p, hsa-miR-193b-3p, hsa-miR-152-3p, hsa-miR-181a-5p, hsa-miR-429, hsa-miR-206,
hsa-miR-95-3p, hsa-let-7b-5p, hsa-miR-181b-5p, hsa-miR-92a-1-5p, hsa-miR-125b-5p, hsa-miR-145-5p, hsa-miR-29b-3p, hsa-miR-16-5p, hsa-miR-141-3p, hsa-let-7a-5p, hsa-miR-3659, hsa-miR-133b, hsa-miR-155-5p, hsa-miR-198, hsa-miR-27a-3p

microRNA set: regulation of cyclin-dependent protein serine/threonine kinase activity
